DLX5 (distal-less homeobox 5)
Homo sapiens, ChEA3 tissue library, fibroblast

Content: genes co-expressed with the factor in samples of this tissue

Co-expressed genes (300):
RP1-142F18.2, DUSP8P2, RP11-159K7.1, GAPDHP52, ENPP7, ACTR3BP6, RP11-290L1.6, RP5-837O21.2, PLEKHG7, REXO1L8P, LLNLF-136C3.1, OR52E3P, GSTA10P, PROP1, MTND4P20, OR4G11P, GPR45, SLC25A6P1, AC019178.3, IL13, RP11-1223D19.5, VN1R87P, RP11-191L9.5, AC008694.3, LHFPL3,
KLK12, THAP12P6, R3HDM2P2, DUX4L9, RFX6, SPATA31D1, POU4F2, AC060834.2, TNRC18P3, TMEM252, PRAMEF33, FGFBP2, RS1, TGM6, TRAF6P1, RP11-417L14.1, NLRP4, CCDC179, SLC22A7, CLEC6A, RP11-333A23.2, U40455.1, MED15P6, DPPA5, MEIOSIN,
OR7E37P, FIGNL2, HAO2, FAM197Y8, GIMAP4, SLC16A11, NF1P7, C1orf87, PNCK, SLC6A10P, DUSP8P1, CLEC12B, UCP3, NR1H4, NRG2, TUBAL3, GABRA1, VSIG8, RP11-885B4.2, WDR87, HS3ST4, CYP1D1P, RP11-15K19.2, FZD10, TMCO5B,
SH2D7, RPL23AP35, KRTAP4-16, PCDH8P1, SNX18P12, RBBP8P1, UPP2, FOXI2, RP11-350E12.5, POU3F3, PHACTR3, PRODH2, SACK1B, NKD2, AC026369.1, PAH, DUX4, SUCLG2P4, NOXRED1, AFF2, ATP13A4, EXOC3L4, ARHGAP30, RP4-791K14.2, ANKRD34A,
LDLRAD4, UCN3, GARIN1B, MYO16, GAD2, DPEP3, SPDYE7P, PURG, RP11-54D18.2, EPHA6, AC112198.1, NTNG2, IFNL3P1, BSN, STAR, SETP22, KLRK1, SKOR2, MAFA, FASLG, SACK1H, RLIMP2, DLX3, AC096664.1, RP13-608F4.5,
ANKRD20A9P, GDF7, OR7E148P, PROCA1, RP1-296G17.3, CHRD, RD3, ADAMTS18, NAA11, SEZ6L, RP11-329N22.2, PHB1P9, OTOA, DGAT2, MTCO1P24, MESP2, EMCN, PKHD1L1, LMOD2, ZNF837, CXXC4, KLF15, TSPAN32, TNFRSF17, AC004019.10,
USH2A, PLB1, MEIG1, LRFN1, RP5-928E24.4, MUC6, RP11-252A24.2, ERLIN2, GABRA3, BRSK2, AICDA, SLITRK2, C1QC, PPP1R9A, VSX1, CSPG5, MICAL2, AC009487.6, TBR1, HS3ST2, OPRL1, PPIAL4G, RIPPLY3, RP11-638L3.4, ADPRHL1,
NOVA1, ARK2C, PTPRO, PCBD2, GS1-309P15.4, KDM6B, ASIC4, SHISA9, IQCN, PCYT1B, MDGA2, RAB26, AC008686.1, VXN, RND1, AC004386.4, ABC7-42418200C9.1, ANGPT4, CRB1, MOBP, DMRTA1, FLRT1, IL31RA, SP8, MIR9-1HG,
CCDC170, FOXO3B, FAM110D, C2, AC092638.2, PSD4, DYDC2, ITPRID1, ATP8A2, PAX6, CCDC78, DOK3, SLC12A1, SPTSSB, CD300E, RASA4B, SNTN, GDF5-AS1, ADRB1, FAM180B, ADCYAP1R1, CTD-2062F14.2, SKIDA1, CD180, FOXB1,
CDC42BPG, NMNAT2, POM121L9P, HNF1B, TCEANC, KB-1980E6.2, CCL16, MAS1, ADRB3, TMPRSS11B, PFN4, BX004987.1, SDK2, KCNJ16, GAN, YBX1P10, FAM124B, TRMT9B, AC026271.5, PXYLP1, GSTO2, FUT2, HS3ST3B1, NANOGP1, RP11-333E13.4,
DCAKD, NOVA2, CDH8, RAB37, ZNF688, MICA, ADAM28, SENP2, DDX43, KDM3B, PAK5, CCR6, ETV3, PPP1R1C, MSX1, ARHGAP4, DNAJB5P1, ZNF48, PPIE, AC083899.1, AKAP13, NDRG2, RUNX2, ASPA, AFMID,
SAMD14, SRRM4, ICA1, BCL10, TEX2, DOK2, LMX1B, RP5-1187M17.10, SLC16A10, ARHGEF9, GATM, RP11-822E23.6, ALDH1B1, KLHL25, TMEM41A, RPLP0P2, AC074141.3, RIMS3, SYT12, EGFLAM, APOA2, LASP1NB, TRAF3IP3, IRF4, DLX6
